Organism: Mus musculus
Source: miEAA, GO Annotations indirect mature

microRNAs (1):
mmu-miR-1264-3p

microRNA set: organelle (GO:0043226)
